# HB51 binding targets (part 1 of 2)

Organism: Arabidopsis thaliana
Source: Plant Cistrome DAP-seq (O'Malley et al. 2016)
Assay: DAP-seq on native, methylated leaf genomic DNA
Peaks: 18537
Target rule: peak summit from 1,000 bp upstream to 200 bp downstream of the gene start

Genes with a peak near their start (6304):
2-Cys Prx B, 4CL5, 5PTASE11, 5PTase12, 5PTASE13, AAE12, AAH, AAO2, AAP6, AAPT2, AAT1, AATP1, ABC4, ABCA2, ABCA5, ABCA7, ABCB1, ABCB14, ABCB17, ABCB20, ABCB23, ABCB4, ABCB6, ABCB7, ABCB9,
ABCC10, ABCC5, ABCG11, ABCG13, ABCG17, ABCG20, ABCG21, ABCG25, ABCG33, ABCG39, ABCG42, ABCG43, ABCG9, ABCI12, ABCI21, ABCI7, ABF3, ABI1, ABI2, ABIL3, ABIL4, ABP1, ACA.l, ACA2, ACA3,
ACA6, ACA7, ACA8, ACAT2, ACBP5, ACD11, ACD2, ACHT2, ACHT5, ACI1, ACL5, ACLA-1, ACO2, ACR5, ACS, ACS11, ACS5, ACS6, ACS9, ACT2, ACT3, ACT4, ADC2, ADF1, ADF3,
ADF5, ADH1, ADNT1, ADR1-L3, ADS4, ADT4, ADT5, AFB2, AFB3, AFH14, AFP1, AFP2, AGAL1, AGAL2, AGC2-1, AGD1, AGG3, AGK2, AGL14, AGL19, AGL23, AGL26, AGL33, AGL38, AGL42,
AGL48, AGL49, AGL54, AGL57, AGL62, AGL72, AGL78, AGL79, AGL80, AGL81, AGL91, AGL93, AGL95, AGL98, AGL99, AGO3, AGO4, AGO7, AGP12, AGP13, AGP14, AGP16, AGP18, AGP2, AGP20,
AGP24, AGP25, AGP40, AGP41, AGP7, AGP9, AHL19, AHL20, AHP1, AHP2, AIB, AIF1, AIG1, AIG2L, AIM1, AIR3, AIR9, AIRP1, AIRP2, AKR2B, AL6, AL7, ALB1, ALB3, ALD1,
ALDH10A8, ALDH2B7, ALDH3H1, ALDH3I1, ALG10, ALMT12, ALMT9, ALN, ALPHA DOX2, ALPHA-SNAP2, ALS3, AMI1, AMR1, AMT1;3, AMT1;4, AN, AN3, ANAC087, ANK, ANK1, ANL2, ANN6, ANNAT1, ANNAT2, ANNAT7,
AO1, AOP1, AOS, AOX1D, AP19, APC10, APC11, APC7, APE2, APEM9, APG8A, APG9, APK1A, APK2A, APL2, APO3, APR1, APRL6, APRR2, APRR6, APRR8, APS1, APS4, APT3, ARA-2,
ARAB-1, ARABIDILLO-2, ARAD2, ARASP, ARD3, AREB3, ARF11, ARF16, ARF19, ARF1A1C, ARF8, ARF9, ARFB1B, ARGOS, ARI14, ARIA, ARL, ARL2, ARLA1C, ARLA1D, ARO3, ARP5, ARP7, ARPC1A, arpc2b,
ARR11, ARR15, ARSK1, ARV1, AS2, ASA2, ASE1, ASG1, ASG3, ASG5, ASG8, ASL1, ASML2, ASN1, ASN2, ASP3, ASP4, ASPG1, AST56, AST91, AT-HSFA5, AT-P4H-1, At17.1, AT1G01170, AT1G01240,
AT1G01250, AT1G01260, AT1G01300, AT1G01310, AT1G01490, AT1G01540, AT1G01630, AT1G01830, AT1G01840, AT1G01990, AT1G02070, AT1G02074, AT1G02080, AT1G02210, AT1G02320, AT1G02350, AT1G02475, AT1G02490, AT1G02630, AT1G02660, AT1G02670, AT1G02770, AT1G02810, AT1G02952, AT1G02990,
AT1G03010, AT1G03030, AT1G03070, AT1G03180, AT1G03520, AT1G03660, AT1G03740, AT1G03760, AT1G03830, AT1G03890, AT1G03982, AT1G03990, AT1G04000, AT1G04040, AT1G04171, AT1G04330, AT1G04360, AT1G04390, AT1G04445, AT1G04490, AT1G04650, AT1G04680, AT1G04720, AT1G04780, AT1G04800,
AT1G04810, AT1G04880, AT1G04985, AT1G05205, AT1G05210, AT1G05290, AT1G05291, AT1G05310, AT1G05370, AT1G05380, AT1G05575, AT1G05650, AT1G05700, AT1G05840, AT1G05870, AT1G05950, AT1G05970, AT1G05990, AT1G06090, AT1G06120, AT1G06135, AT1G06137, AT1G06148, AT1G06330, AT1G06440,
AT1G06450, AT1G06470, AT1G06480, AT1G06590, AT1G06610, AT1G06620, AT1G06923, AT1G06990, AT1G07100, AT1G07190, AT1G07330, AT1G07450, AT1G07460, AT1G07480, AT1G07485, AT1G07550, AT1G07560, AT1G07580, AT1G07650, AT1G07760, AT1G07820, AT1G07830, AT1G07985, AT1G08032, AT1G08035,
AT1G08120, AT1G08165, AT1G08170, AT1G08315, AT1G08580, AT1G08590, AT1G08592, AT1G08610, AT1G08760, AT1G08890, AT1G08900, AT1G09160, AT1G09245, AT1G09310, AT1G09390, AT1G09421, AT1G09500, AT1G09510, AT1G09550, AT1G09645, AT1G09710, AT1G09794, AT1G09935, AT1G10140, AT1G10340,
AT1G10350, AT1G10380, AT1G10490, AT1G10586, AT1G10588, AT1G10610, AT1G10640, AT1G10730, AT1G10740, AT1G10850, AT1G10900, AT1G10990, AT1G11010, AT1G11020, AT1G11070, AT1G11160, AT1G11210, AT1G11380, AT1G11410, AT1G11440, AT1G11540, AT1G11550, AT1G11560, AT1G11572, AT1G11620,
AT1G11655, AT1G11710, AT1G11780, AT1G11920, AT1G12015, AT1G12330, AT1G12390, AT1G12490, AT1G12500, AT1G12530, AT1G12540, AT1G12665, AT1G12938, AT1G12990, AT1G13240, AT1G13448, AT1G13490, AT1G13510, AT1G13609, AT1G13630, AT1G13635, AT1G13670, AT1G13780, AT1G13930, AT1G13940,
AT1G14010, AT1G14020, AT1G14040, AT1G14060, AT1G14070, AT1G14185, AT1G14240, AT1G14250, AT1G14260, AT1G14330, AT1G14430, AT1G14460, AT1G14470, AT1G14550, AT1G14560, AT1G14630, AT1G14670, AT1G14686, AT1G14770, AT1G14930, AT1G14960, AT1G14990, AT1G15002, AT1G15010, AT1G15120,
AT1G15350, AT1G15530, AT1G15540, AT1G15610, AT1G15620, AT1G15630, AT1G15640, AT1G15650, AT1G15680, AT1G15772, AT1G16020, AT1G16100, AT1G16480, AT1G16489, AT1G16560, AT1G16670, AT1G16850, AT1G16858, AT1G16860, AT1G16930, AT1G16950, AT1G17147, AT1G17310, AT1G17330, AT1G17400,
AT1G17600, AT1G17744, AT1G17780, AT1G17960, AT1G17970, AT1G18130, AT1G18390, AT1G18460, AT1G18850, AT1G18871, AT1G18900, AT1G19086, AT1G19110, AT1G19190, AT1G19240, AT1G19310, AT1G19330, AT1G19340, AT1G19373, AT1G19376, AT1G19380, AT1G19400, AT1G19450, AT1G19460, AT1G19620,
AT1G19680, AT1G19710, AT1G19835, AT1G19900, AT1G19960, AT1G20100, AT1G20110, AT1G20135, AT1G20240, AT1G20250, AT1G20270, AT1G20280, AT1G20320, AT1G20500, AT1G20735, AT1G20823, AT1G20920, AT1G21000, AT1G21060, AT1G21070, AT1G21090, AT1G21395, AT1G21510, AT1G21660, AT1G21680,
AT1G21730, AT1G21864, AT1G22010, AT1G22040, AT1G22065, AT1G22067, AT1G22100, AT1G22160, AT1G22190, AT1G22230, AT1G22250, AT1G22480, AT1G22570, AT1G22610, AT1G22767, AT1G22790, AT1G22900, AT1G22910, AT1G22930, AT1G23000, AT1G23030, AT1G23037, AT1G23050, AT1G23052, AT1G23074,
AT1G23120, AT1G23149, AT1G23150, AT1G23170, AT1G23201, AT1G23205, AT1G23220, AT1G23270, AT1G23330, AT1G23350, AT1G23390, AT1G23670, AT1G23690, AT1G23710, AT1G23720, AT1G23780, AT1G23790, AT1G23910, AT1G23970, AT1G23980, AT1G24010, AT1G24030, AT1G24060, AT1G24062, AT1G24110,
AT1G24130, AT1G24200, AT1G24250, AT1G24405, AT1G24485, AT1G24620, AT1G24735, AT1G25230, AT1G25550, AT1G26090, AT1G26208, AT1G26290, AT1G26380, AT1G26400, AT1G26530, AT1G26620, AT1G26680, AT1G26710, AT1G26771, AT1G26773, AT1G26790, AT1G26795, AT1G26796, AT1G26797, AT1G26799,
AT1G26880, AT1G26890, AT1G26920, AT1G26940, AT1G27008, AT1G27020, AT1G27030, AT1G27040, AT1G27050, AT1G27090, AT1G27100, AT1G27200, AT1G27210, AT1G27250, AT1G27260, AT1G27300, AT1G27580, AT1G27595, AT1G27670, AT1G27850, AT1G27880, AT1G27921, AT1G28000, AT1G28080, AT1G28180,
AT1G28240, AT1G28307, AT1G28375, AT1G28390, AT1G28395, AT1G28570, AT1G28580, AT1G28630, AT1G28695, AT1G28700, AT1G28710, AT1G28740, AT1G28750, AT1G28815, AT1G29000, AT1G29010, AT1G29025, AT1G29090, AT1G29120, AT1G29195, AT1G29220, AT1G29240, AT1G29430, AT1G29550, AT1G29620,
AT1G29660, AT1G29670, AT1G29740, AT1G29780, AT1G30020, AT1G30050, AT1G30090, AT1G30130, AT1G30240, AT1G30280, AT1G30320, AT1G30350, AT1G30600, AT1G30660, AT1G30690, AT1G30710, AT1G30760, AT1G30780, AT1G30795, AT1G30800, AT1G30830, AT1G31050, AT1G31150, AT1G31163, AT1G31240,
AT1G31310, AT1G31440, AT1G31530, AT1G31710, AT1G31720, AT1G31730, AT1G31750, AT1G31772, AT1G31920, AT1G31940, AT1G31990, AT1G32090, AT1G32190, AT1G32225, AT1G32260, AT1G32290, AT1G32360, AT1G32375, AT1G32385, AT1G32520, AT1G32570, AT1G32690, AT1G32700, AT1G32720, AT1G32780,
AT1G32810, AT1G32910, AT1G32928, AT1G32930, AT1G33055, AT1G33102, AT1G33110, AT1G33250, AT1G33420, AT1G33470, AT1G33480, AT1G33710, AT1G33811, AT1G33850, AT1G33890, AT1G33950, AT1G34040, AT1G34046, AT1G34110, AT1G34200, AT1G34220, AT1G34270, AT1G34380, AT1G34392, AT1G34440,
AT1G34500, AT1G35180, AT1G35181, AT1G35250, AT1G35330, AT1G35400, AT1G35461, AT1G35560, AT1G35610, AT1G35660, AT1G35780, AT1G36095, AT1G36150, AT1G36350, AT1G36390, AT1G36622, AT1G36675, AT1G36730, AT1G36732, AT1G36925, AT1G36940, AT1G36950, AT1G36980, AT1G37000, AT1G37007,
AT1G37010, AT1G42440, AT1G42525, AT1G42960, AT1G42980, AT1G43000, AT1G43005, AT1G43020, AT1G43040, AT1G43320, AT1G43330, AT1G43580, AT1G43610, AT1G43667, AT1G43765, AT1G43810, AT1G43900, AT1G43980, AT1G44010, AT1G44050, AT1G44085, AT1G44120, AT1G44542, AT1G44810, AT1G45010,
AT1G45015, AT1G45163, AT1G45230, AT1G45243, AT1G45332, AT1G45403, AT1G45545, AT1G47317, AT1G47340, AT1G47380, AT1G47389, AT1G47410, AT1G47655, AT1G47670, AT1G47680, AT1G47765, AT1G47813, AT1G47885, AT1G47970, AT1G48090, AT1G48190, AT1G48195, AT1G48230, AT1G48280, AT1G48325,
AT1G48490, AT1G48530, AT1G48540, AT1G48580, AT1G48660, AT1G48690, AT1G48698, AT1G48700, AT1G48730, AT1G48800, AT1G48953, AT1G48960, AT1G49032, AT1G49050, AT1G49360, AT1G49460, AT1G49500, AT1G49730, AT1G49750, AT1G49840, AT1G49960, AT1G50100, AT1G50590, AT1G50630, AT1G50659,
AT1G50660, AT1G50750, AT1G50820, AT1G50880, AT1G51000, AT1G51030, AT1G51090, AT1G51120, AT1G51290, AT1G51320, AT1G51340, AT1G51350, AT1G51402, AT1G51520, AT1G51805, AT1G51830, AT1G51850, AT1G51970, AT1G52000, AT1G52060, AT1G52140, AT1G52190, AT1G52200, AT1G52325, AT1G52330,
AT1G52380, AT1G52420, AT1G52440, AT1G52450, AT1G52460, AT1G52490, AT1G52550, AT1G52560, AT1G52730, AT1G52750, AT1G52820, AT1G52855, AT1G52860, AT1G52870, AT1G52905, AT1G52990, AT1G53039, AT1G53060, AT1G53070, AT1G53080, AT1G53100, AT1G53110, AT1G53120, AT1G53180, AT1G53200,
AT1G53210, AT1G53400, AT1G53420, AT1G53460, AT1G53541, AT1G53560, AT1G53600, AT1G53640, AT1G53930, AT1G53950, AT1G54020, AT1G54410, AT1G54420, AT1G54640, AT1G54700, AT1G54720, AT1G54775, AT1G54880, AT1G54890, AT1G54920, AT1G54930, AT1G55030, AT1G55050, AT1G55205, AT1G55270,
AT1G55360, AT1G55450, AT1G55460, AT1G55550, AT1G55690, AT1G55700, AT1G55760, AT1G55805, AT1G55840, AT1G56020, AT1G56090, AT1G56145, AT1G56150, AT1G56220, AT1G56230, AT1G56270, AT1G56300, AT1G56385, AT1G56700, AT1G57570, AT1G57580, AT1G57600, AT1G57630, AT1G57670, AT1G57700,
AT1G57770, AT1G57777, AT1G57780, AT1G57830, AT1G57906, AT1G57980, AT1G58110, AT1G58150, AT1G58265, AT1G58280, AT1G58310, AT1G58390, AT1G58410, AT1G58602, AT1G59550, AT1G59710, AT1G59725, AT1G59835, AT1G59865, AT1G59880, AT1G59885, AT1G59920, AT1G59950, AT1G60060, AT1G60110,
AT1G60130, AT1G60200, AT1G60320, AT1G60420, AT1G60460, AT1G60590, AT1G60630, AT1G60680, AT1G60690, AT1G60730, AT1G60740, AT1G60760, AT1G60830, AT1G60900, AT1G61050, AT1G61060, AT1G61100, AT1G61160, AT1G61180, AT1G61200, AT1G61230, AT1G61260, AT1G61270, AT1G61280, AT1G61420,
AT1G61500, AT1G61610, AT1G61640, AT1G61660, AT1G61667, AT1G61670, AT1G61690, AT1G61700, AT1G61770, AT1G61795, AT1G61840, AT1G61850, AT1G61890, AT1G61910, AT1G61920, AT1G61930, AT1G62020, AT1G62050, AT1G62130, AT1G62150, AT1G62160, AT1G62190, AT1G62210, AT1G62240, AT1G62250,
AT1G62330, AT1G62370, AT1G62420, AT1G62422, AT1G62490, AT1G62500, AT1G62660, AT1G62760, AT1G62950, AT1G62981, AT1G63010, AT1G63310, AT1G63350, AT1G63410, AT1G63590, AT1G63600, AT1G63640, AT1G63720, AT1G63740, AT1G63790, AT1G63840, AT1G63870, AT1G63960, AT1G64235, AT1G64300,
AT1G64370, AT1G64380, AT1G64385, AT1G64470, AT1G64530, AT1G64590, AT1G64680, AT1G64710, AT1G64800, AT1G64830, AT1G64840, AT1G64910, AT1G65000, AT1G65010, AT1G65070, AT1G65180, AT1G65481, AT1G65483, AT1G65484, AT1G65490, AT1G65780, AT1G65845, AT1G65850, AT1G65870, AT1G65900,
AT1G65907, AT1G66045, AT1G66110, AT1G66440, AT1G66460, AT1G66540, AT1G66720, AT1G66790, AT1G66830, AT1G66880, AT1G66920, AT1G67035, AT1G67210, AT1G67250, AT1G67270, AT1G67300, AT1G67310, AT1G67455, AT1G67480, AT1G67510, AT1G67590, AT1G67780, AT1G67875, AT1G67910, AT1G68030,
AT1G68040, AT1G68160, AT1G68180, AT1G68250, AT1G68260, AT1G68410, AT1G68420, AT1G68440, AT1G68568, AT1G68570, AT1G68600, AT1G68620, AT1G68630, AT1G68810, AT1G68862, AT1G68907, AT1G68920, AT1G69080, AT1G69150, AT1G69450, AT1G69526, AT1G69580, AT1G69650, AT1G69710, AT1G69760,
AT1G69790, AT1G69800, AT1G69825, AT1G69860, AT1G69900, AT1G69910, AT1G69990, AT1G70000, AT1G70030, AT1G70040, AT1G70080, AT1G70150, AT1G70160, AT1G70190, AT1G70200, AT1G70250, AT1G70518, AT1G70581, AT1G70680, AT1G70740, AT1G70790, AT1G70880, AT1G70990, AT1G71020, AT1G71140,
AT1G71240, AT1G71320, AT1G71360, AT1G71690, AT1G71691, AT1G71700, AT1G71710, AT1G71866, AT1G71980, AT1G72080, AT1G72090, AT1G72200, AT1G72250, AT1G72420, AT1G72480, AT1G72510, AT1G72530, AT1G72540, AT1G72600, AT1G72760, AT1G73110, AT1G73120, AT1G73200, AT1G73210, AT1G73325,
AT1G73400, AT1G73480, AT1G73510, AT1G73580, AT1G73630, AT1G73740, AT1G73820, AT1G74088, AT1G74320, AT1G74450, AT1G74490, AT1G74510, AT1G74750, AT1G74790, AT1G74830, AT1G74870, AT1G74910, AT1G74940, AT1G74990, AT1G75060, AT1G75070, AT1G75090, AT1G75230, AT1G75360, AT1G75388,
AT1G75400, AT1G75530, AT1G75590, AT1G75730, AT1G75740, AT1G75760, AT1G75770, AT1G75800, AT1G75810, AT1G75970, AT1G76010, AT1G76050, AT1G76065, AT1G76070, AT1G76110, AT1G76200, AT1G76210, AT1G76280, AT1G76350, AT1G76380, AT1G76440, AT1G76450, AT1G76480, AT1G76510, AT1G76580,
AT1G76590, AT1G76620, AT1G76670, AT1G76810, AT1G76820, AT1G76878, AT1G76920, AT1G76955, AT1G77100, AT1G77290, AT1G77330, AT1G77525, AT1G77530, AT1G77580, AT1G77600, AT1G77640, AT1G77655, AT1G77680, AT1G77682, AT1G77700, AT1G77780, AT1G77830, AT1G77840, AT1G77910, AT1G77992,
AT1G78020, AT1G78030, AT1G78060, AT1G78070, AT1G78140, AT1G78150, AT1G78172, AT1G78210, AT1G78230, AT1G78250, AT1G78260, AT1G78410, AT1G78470, AT1G78480, AT1G78560, AT1G78640, AT1G78720, AT1G78790, AT1G78810, AT1G78840, AT1G79160, AT1G79170, AT1G79510, AT1G80000, AT1G80040,
AT1G80120, AT1G80180, AT1G80200, AT1G80450, AT1G80470, AT1G80500, AT1G80520, AT1G80580, AT1G80780, AT1G80910, AT2G01010, AT2G01023, AT2G01080, AT2G01160, AT2G01310, AT2G01330, AT2G01480, AT2G01560, AT2G01600, AT2G01680, AT2G01690, AT2G01710, AT2G01820, AT2G01870, AT2G01900,
AT2G02023, AT2G02030, AT2G02148, AT2G02520, AT2G02550, AT2G02600, AT2G02700, AT2G02780, AT2G02835, AT2G02840, AT2G02960, AT2G03010, AT2G03130, AT2G03180, AT2G03200, AT2G03240, AT2G03250, AT2G03350, AT2G03370, AT2G03380, AT2G03470, AT2G03505, AT2G03550, AT2G03570, AT2G03610,
AT2G03640, AT2G03667, AT2G03780, AT2G03822, AT2G03980, AT2G04031, AT2G04034, AT2G04063, AT2G04080, AT2G04090, AT2G04100, AT2G04115, AT2G04170, AT2G04280, AT2G04360, AT2G04680, AT2G04800, AT2G04810, AT2G04900, AT2G04910, AT2G04920, AT2G05230, AT2G05250, AT2G05310, AT2G05330,
AT2G05420, AT2G05500, AT2G05510, AT2G05530, AT2G05590, AT2G05786, AT2G05790, AT2G05812, AT2G05914, AT2G05920, AT2G05970, AT2G07020, AT2G07120, AT2G07190, AT2G07240, AT2G07310, AT2G07687, AT2G09795, AT2G10440, AT2G10450, AT2G10537, AT2G10602, AT2G10608, AT2G10921, AT2G11910,
AT2G12290, AT2G12400, AT2G12462, AT2G12935, AT2G13150, AT2G13542, AT2G13900, AT2G14060, AT2G14390, AT2G14520, AT2G14690, AT2G14710, AT2G14760, AT2G14846, AT2G14850, AT2G14870, AT2G15000, AT2G15010, AT2G15020, AT2G15025, AT2G15260, AT2G15345, AT2G15555, AT2G15590, AT2G15610,
AT2G15760, AT2G15770, AT2G15830, AT2G15950, AT2G16015, AT2G16050, AT2G16190, AT2G16200, AT2G16270, AT2G16340, AT2G16405, AT2G16450, AT2G16460, AT2G16520, AT2G16530, AT2G16630, AT2G16668, AT2G16790, AT2G16800, AT2G16880, AT2G16881, AT2G16980, AT2G17150, AT2G17160, AT2G17300,
AT2G17500, AT2G17590, AT2G17600, AT2G17680, AT2G17760, AT2G17787, AT2G17845, AT2G17880, AT2G18070, AT2G18140, AT2G18200, AT2G18210, AT2G18330, AT2G18360, AT2G18370, AT2G18530, AT2G18540, AT2G18560, AT2G18590, AT2G18630, AT2G18680, AT2G18750, AT2G18900, AT2G18910, AT2G18970,
AT2G19010, AT2G19050, AT2G19130, AT2G19360, AT2G19390, AT2G19420, AT2G19440, AT2G19650, AT2G19780, AT2G19790, AT2G19893, AT2G20030, AT2G20060, AT2G20080, AT2G20142, AT2G20170, AT2G20210, AT2G20230, AT2G20280, AT2G20350, AT2G20420, AT2G20463, AT2G20465, AT2G20613, AT2G20635,
AT2G20780, AT2G21045, AT2G21230, AT2G21420, AT2G21465, AT2G21550, AT2G21640, AT2G21725, AT2G21820, AT2G21830, AT2G21840, AT2G21990, AT2G22060, AT2G22070, AT2G22370, AT2G22420, AT2G22426, AT2G22440, AT2G22460, AT2G22482, AT2G22520, AT2G22530, AT2G22720, AT2G22750, AT2G22760,
AT2G22790, AT2G22880, AT2G22890, AT2G22905, AT2G22930, AT2G22941, AT2G23060, AT2G23100, AT2G23110, AT2G23118, AT2G23120, AT2G23148, AT2G23171, AT2G23230, AT2G23360, AT2G23755, AT2G23834, AT2G23920, AT2G23970, AT2G24030, AT2G24040, AT2G24060, AT2G24140, AT2G24170, AT2G24545,
AT2G24700, AT2G24755, AT2G24880, AT2G24960, AT2G25150, AT2G25220, AT2G25270, AT2G25312, AT2G25409, AT2G25420, AT2G25482, AT2G25510, AT2G25520, AT2G25610, AT2G25690, AT2G25697, AT2G25790, AT2G25800, AT2G25890, AT2G25964, AT2G26100, AT2G26160, AT2G26230, AT2G26340, AT2G26450,
AT2G26520, AT2G26695, AT2G26730, AT2G26810, AT2G27180, AT2G27270, AT2G27320, AT2G27360, AT2G27385, AT2G27390, AT2G27420, AT2G27460, AT2G27660, AT2G27700, AT2G27710, AT2G27770, AT2G27830, AT2G27900, AT2G27930, AT2G27940, AT2G27950, AT2G28040, AT2G28080, AT2G28270, AT2G28315,
AT2G28360, AT2G28370, AT2G28400, AT2G28410, AT2G28540, AT2G28671, AT2G28680, AT2G28690, AT2G28870, AT2G28940, AT2G28960, AT2G28970, AT2G29150, AT2G29250, AT2G29310, AT2G29340, AT2G29370, AT2G29620, AT2G29654, AT2G29660, AT2G29710, AT2G29790, AT2G29810, AT2G30000, AT2G30032,
AT2G30190, AT2G30230, AT2G30270, AT2G30350, AT2G30362, AT2G30460, AT2G30550, AT2G30615, AT2G30690, AT2G30700, AT2G30940, AT2G30990, AT2G31035, AT2G31218, AT2G31220, AT2G31271, AT2G31370, AT2G31432, AT2G31540, AT2G31560, AT2G31610, AT2G31690, AT2G31700, AT2G31740, AT2G31800,
AT2G31810, AT2G31862, AT2G31990, AT2G32030, AT2G32140, AT2G32210, AT2G32280, AT2G32310, AT2G32470, AT2G32487, AT2G32580, AT2G32600, AT2G32760, AT2G32785, AT2G32795, AT2G32840, AT2G32970, AT2G33160, AT2G33170, AT2G33180, AT2G33205, AT2G33320, AT2G33360, AT2G33370, AT2G33490,
AT2G33710, AT2G33830, AT2G33845, AT2G33960, AT2G33970, AT2G34185, AT2G34200, AT2G34210, AT2G34315, AT2G34320, AT2G34355, AT2G34610, AT2G34670, AT2G34820, AT2G35070, AT2G35170, AT2G35208, AT2G35250, AT2G35260, AT2G35290, AT2G35470, AT2G35480, AT2G35585, AT2G35640, AT2G35765,
AT2G35820, AT2G35910, AT2G35920, AT2G36026, AT2G36030, AT2G36053, AT2G36090, AT2G36110, AT2G36130, AT2G36170, AT2G36255, AT2G36260, AT2G36320, AT2G36325, AT2G36330, AT2G36440, AT2G36480, AT2G36500, AT2G36670, AT2G36690, AT2G36700, AT2G36730, AT2G36780, AT2G36792, AT2G36810,
AT2G36815, AT2G36860, AT2G36885, AT2G36916, AT2G36920, AT2G36930, AT2G36940, AT2G36980, AT2G37130, AT2G37140, AT2G37435, AT2G37440, AT2G37580, AT2G37730, AT2G37840, AT2G37910, AT2G38010, AT2G38240, AT2G38330, AT2G38544, AT2G38550, AT2G38600, AT2G38610, AT2G38790, AT2G38800,
AT2G38820, AT2G38905, AT2G38970, AT2G38995, AT2G39040, AT2G39210, AT2G39300, AT2G39360, AT2G39390, AT2G39400, AT2G39530, AT2G39540, AT2G39710, AT2G39855, AT2G39865, AT2G39870, AT2G39920, AT2G39975, AT2G40360, AT2G40390, AT2G40400, AT2G40510, AT2G40530, AT2G40560, AT2G40570,
AT2G40600, AT2G40720, AT2G40745, AT2G40760, AT2G40820, AT2G40980, AT2G41000, AT2G41050, AT2G41060, AT2G41090, AT2G41120, AT2G41130, AT2G41160, AT2G41178, AT2G41233, AT2G41312, AT2G41380, AT2G41445, AT2G41475, AT2G41480, AT2G41640, AT2G41670, AT2G41810, AT2G41890, AT2G41960,
AT2G42060, AT2G42100, AT2G42110, AT2G42330, AT2G42365, AT2G42425, AT2G42470, AT2G42480, AT2G42485, AT2G42490, AT2G42550, AT2G42910, AT2G42955, AT2G42970, AT2G42975, AT2G42990, AT2G43018, AT2G43150, AT2G43160, AT2G43260, AT2G43310, AT2G43320, AT2G43340, AT2G43370, AT2G43420,
AT2G43470, AT2G43480, AT2G43490, AT2G43500, AT2G43580, AT2G43610, AT2G43620, AT2G43630, AT2G43720, AT2G43800, AT2G43880, AT2G43890, AT2G44090, AT2G44120, AT2G44200, AT2G44220, AT2G44290, AT2G44370, AT2G44380, AT2G44390, AT2G44400, AT2G44581, AT2G44600, AT2G44660, AT2G44670,
AT2G44925, AT2G45460, AT2G45610, AT2G45700, AT2G45710, AT2G45720, AT2G45750, AT2G45930, AT2G45940, AT2G45990, AT2G46040, AT2G46050, AT2G46140, AT2G46150, AT2G46320, AT2G46375, AT2G46420, AT2G46490, AT2G46535, AT2G46550, AT2G46600, AT2G46630, AT2G46640, AT2G46690, AT2G46910,
AT2G46940, AT2G46995, AT2G47280, AT2G47330, AT2G47340, AT2G47360, AT2G47440, AT2G47550, AT2G47670, AT2G47790, AT2G47820, AT2G48000, AT2G48030, AT2G48060, AT2G48080, AT3G01190, AT3G01202, AT3G01230, AT3G01250, AT3G01260, AT3G01300, AT3G01310, AT3G01323, AT3G01324, AT3G01400,
AT3G01513, AT3G01560, AT3G01720, AT3G01730, AT3G01740, AT3G01750, AT3G01810, AT3G01870, AT3G01880, AT3G01890, AT3G01940, AT3G01950, AT3G02160, AT3G02220, AT3G02250, AT3G02290, AT3G02620, AT3G02740, AT3G02750, AT3G02810, AT3G02820, AT3G02890, AT3G02910, AT3G02960, AT3G03000,
AT3G03100, AT3G03160, AT3G03230, AT3G03240, AT3G03272, AT3G03280, AT3G03350, AT3G03550, AT3G03580, AT3G03730, AT3G03773, AT3G03870, AT3G03930, AT3G04130, AT3G04140, AT3G04390, AT3G04560, AT3G04721, AT3G04780, AT3G04850, AT3G04854, AT3G04860, AT3G04900, AT3G04903, AT3G05000,
AT3G05110, AT3G05130, AT3G05150, AT3G05165, AT3G05170, AT3G05220, AT3G05270, AT3G05280, AT3G05525, AT3G05600, AT3G05602, AT3G05640, AT3G05685, AT3G05727, AT3G05770, AT3G05810, AT3G05830, AT3G05860, AT3G05905, AT3G05920, AT3G05935, AT3G05950, AT3G05990, AT3G06130, AT3G06142,
AT3G06210, AT3G06330, AT3G06480, AT3G06590, AT3G06660, AT3G06670, AT3G06750, AT3G06760, AT3G06770, AT3G06990, AT3G07270, AT3G07310, AT3G07320, AT3G07400, AT3G07500, AT3G07510, AT3G07540, AT3G07600, AT3G07660, AT3G07670, AT3G07730, AT3G07900, AT3G07940, AT3G08030, AT3G08490,
AT3G08530, AT3G08650, AT3G08762, AT3G09010, AT3G09020, AT3G09140, AT3G09160, AT3G09320, AT3G09505, AT3G09570, AT3G09735, AT3G09950, AT3G09960, AT3G10030, AT3G10035, AT3G10040, AT3G10090, AT3G10260, AT3G10290, AT3G10300, AT3G10330, AT3G10510, AT3G10815, AT3G10820, AT3G10900,
AT3G10980, AT3G11180, AT3G11560, AT3G11590, AT3G11690, AT3G11773, AT3G11780, AT3G11800, AT3G11920, AT3G12390, AT3G12510, AT3G12640, AT3G12710, AT3G12760, AT3G12830, AT3G12835, AT3G12930, AT3G12965, AT3G13000, AT3G13040, AT3G13061, AT3G13062, AT3G13223, AT3G13224, AT3G13240,
AT3G13310, AT3G13370, AT3G13437, AT3G13480, AT3G13560, AT3G13594, AT3G13630, AT3G13650, AT3G13670, AT3G13672, AT3G13686, AT3G13700, AT3G13760, AT3G13830, AT3G13880, AT3G13900, AT3G14067, AT3G14075, AT3G14240, AT3G14250, AT3G14260, AT3G14280, AT3G14460, AT3G14475, AT3G14480,
AT3G14520, AT3G14595, AT3G14830, AT3G14840, AT3G14855, AT3G14880, AT3G15115, AT3G15200, AT3G15350, AT3G15470, AT3G15518, AT3G15605, AT3G15610, AT3G15630, AT3G15640, AT3G15690, AT3G15760, AT3G15770, AT3G15810, AT3G15830, AT3G15860, AT3G15870, AT3G15960, AT3G16117, AT3G16120,
AT3G16180, AT3G16350, AT3G16370, AT3G16432, AT3G16530, AT3G16560, AT3G16580, AT3G16660, AT3G16670, AT3G16700, AT3G16780, AT3G16840, AT3G16850, AT3G16880, AT3G16930, AT3G17060, AT3G17070, AT3G17160, AT3G17340, AT3G17350, AT3G17490, AT3G17500, AT3G17550, AT3G17560, AT3G17570,
AT3G17740, AT3G17750, AT3G17770, AT3G17780, AT3G17800, AT3G17830, AT3G18050, AT3G18060, AT3G18170, AT3G18282, AT3G18410, AT3G18500, AT3G18560, AT3G18640, AT3G18773, AT3G18840, AT3G18900, AT3G18950, AT3G18952, AT3G19320, AT3G19340, AT3G19370, AT3G19440, AT3G19850, AT3G19895,
AT3G19940, AT3G20030, AT3G20150, AT3G20260, AT3G20270, AT3G20360, AT3G20490, AT3G20650, AT3G20655, AT3G20820, AT3G20966, AT3G21170, AT3G21330, AT3G21340, AT3G21351, AT3G21540, AT3G21600, AT3G21610, AT3G21620, AT3G21690, AT3G21710, AT3G21770, AT3G21790, AT3G21910, AT3G21940,
AT3G21950, AT3G21960, AT3G22040, AT3G22072, AT3G22104, AT3G22142, AT3G22150, AT3G22220, AT3G22230, AT3G22240, AT3G22260, AT3G22540, AT3G22550, AT3G22570, AT3G22580, AT3G22600, AT3G22620, AT3G22690, AT3G22730, AT3G22750, AT3G22800, AT3G22810, AT3G22845, AT3G22920, AT3G22968,
AT3G22970, AT3G23020, AT3G23160, AT3G23170, AT3G23171, AT3G23175, AT3G23180, AT3G23200, AT3G23255, AT3G23270, AT3G23540, AT3G23605, AT3G23650, AT3G23690, AT3G23750, AT3G23850, AT3G23880, AT3G24040, AT3G24060, AT3G24120, AT3G24180, AT3G24216, AT3G24450, AT3G24480, AT3G24490,
AT3G24513, AT3G24517, AT3G24530, AT3G24535, AT3G24790, AT3G24929, AT3G25080, AT3G25120, AT3G25130, AT3G25210, AT3G25221, AT3G25290, AT3G25400, AT3G25590, AT3G25600, AT3G25610, AT3G25640, AT3G25670, AT3G25680, AT3G25700, AT3G25715, AT3G25716, AT3G25805, AT3G25810, AT3G26000,
AT3G26010, AT3G26050, AT3G26100, AT3G26340, AT3G26440, AT3G26445, AT3G26480, AT3G26511, AT3G26550, AT3G26610, AT3G26612, AT3G26800, AT3G26860, AT3G26880, AT3G26934, AT3G26935, AT3G26950, AT3G27110, AT3G27180, AT3G27210, AT3G27270, AT3G27390, AT3G27610, AT3G27825, AT3G27900,
AT3G27910, AT3G27950, AT3G28270, AT3G28420, AT3G28440, AT3G28460, AT3G28520, AT3G28540, AT3G28570, AT3G28590, AT3G28680, AT3G28685, AT3G28690, AT3G28760, AT3G28770, AT3G28790, AT3G28820, AT3G28830, AT3G28870, AT3G28925, AT3G28940, AT3G29034, AT3G29036, AT3G29070, AT3G29140,
AT3G29152, AT3G29180, AT3G29260, AT3G29340, AT3G29410, AT3G29560, AT3G29630, AT3G29636, AT3G30220, AT3G30300, AT3G30460, AT3G30580, AT3G30730, AT3G30841, AT3G31430, AT3G32040, AT3G32160, AT3G32180, AT3G42140, AT3G42160, AT3G42380, AT3G42560, AT3G42860, AT3G42870, AT3G42970,
AT3G43110, AT3G43180, AT3G43400, AT3G43490, AT3G43520, AT3G43590, AT3G43670, AT3G43890, AT3G43900, AT3G43930, AT3G43940, AT3G43950, AT3G43960, AT3G44091, AT3G44140, AT3G44160, AT3G44170, AT3G44190, AT3G44280, AT3G44326, AT3G44370, AT3G44510, AT3G44610, AT3G44713, AT3G44783,
AT3G44830, AT3G44940, AT3G45070, AT3G45080, AT3G45093, AT3G45110, AT3G45243, AT3G45245, AT3G45275, AT3G45285, AT3G45330, AT3G45390, AT3G45555, AT3G45570, AT3G45638, AT3G45660, AT3G45690, AT3G45710, AT3G45800, AT3G45840, AT3G45935, AT3G45950, AT3G45955, AT3G46170, AT3G46190,
AT3G46206, AT3G46270, AT3G46280, AT3G46300, AT3G46340, AT3G46470, AT3G46500, AT3G46690, AT3G46770, AT3G46860, AT3G46890, AT3G46904, AT3G46910, AT3G46960, AT3G46990, AT3G47010, AT3G47020, AT3G47400, AT3G47920, AT3G47980, AT3G48180, AT3G48205, AT3G48210, AT3G48230, AT3G48240,
AT3G48275, AT3G48400, AT3G48460, AT3G48570, AT3G48600, AT3G48660, AT3G48745, AT3G48760, AT3G48790, AT3G48900, AT3G48940, AT3G48950, AT3G48970, AT3G48980, AT3G49040, AT3G49055, AT3G49115, AT3G49210, AT3G49220, AT3G49230, AT3G49350, AT3G49400, AT3G49410, AT3G49480, AT3G49520,
AT3G49610, AT3G49710, AT3G49744, AT3G49790, AT3G49830, AT3G49930, AT3G49960, AT3G49970, AT3G50020, AT3G50140, AT3G50150, AT3G50160, AT3G50230, AT3G50280, AT3G50290, AT3G50337, AT3G50505, AT3G50560, AT3G50665, AT3G50674, AT3G50695, AT3G50780, AT3G50800, AT3G50810, AT3G50840,
AT3G51010, AT3G51050, AT3G51057, AT3G51070, AT3G51150, AT3G51171, AT3G51200, AT3G51210, AT3G51290, AT3G51330, AT3G51400, AT3G51410, AT3G51450, AT3G51530, AT3G51620, AT3G51660, AT3G51700, AT3G51710, AT3G51720, AT3G51760, AT3G51950, AT3G52030, AT3G52060, AT3G52070, AT3G52260,
AT3G52345, AT3G52350, AT3G52390, AT3G52470, AT3G52480, AT3G52520, AT3G52530, AT3G52550, AT3G52561, AT3G52565, AT3G52570, AT3G52630, AT3G52680, AT3G52742, AT3G52748, AT3G52800, AT3G52920, AT3G52960, AT3G53010, AT3G53080, AT3G53190, AT3G53235, AT3G53250, AT3G53310, AT3G53360,
AT3G53400, AT3G53402, AT3G53830, AT3G53910, AT3G53930, AT3G54000, AT3G54040, AT3G54070, AT3G54190, AT3G54200, AT3G54240, AT3G54290, AT3G54400, AT3G54410, AT3G54550, AT3G54570, AT3G54625, AT3G54740, AT3G54780, AT3G54790, AT3G54800, AT3G55020, AT3G55060, AT3G55140, AT3G55170,
AT3G55180, AT3G55290, AT3G55420, AT3G55520, AT3G55550, AT3G55566, AT3G55573, AT3G55580, AT3G55720, AT3G55920, AT3G56060, AT3G56160, AT3G56200, AT3G56250, AT3G56260, AT3G56270, AT3G56370, AT3G56390, AT3G56480, AT3G56500, AT3G56590, AT3G56600, AT3G56740, AT3G57010, AT3G57120,
AT3G57220, AT3G57280, AT3G57380, AT3G57630, AT3G57680, AT3G57780, AT3G57800, AT3G57850, AT3G58000, AT3G58060, AT3G58110, AT3G58510, AT3G58590, AT3G58720, AT3G58730, AT3G58800, AT3G59020, AT3G59210, AT3G59320, AT3G59370, AT3G59590, AT3G59650, AT3G59680, AT3G59730, AT3G59765,
AT3G59800, AT3G59850, AT3G59910, AT3G59923, AT3G60090, AT3G60260, AT3G60320, AT3G60470, AT3G60540, AT3G60560, AT3G60670, AT3G60680, AT3G60730, AT3G60961, AT3G61117, AT3G61118, AT3G61160, AT3G61270, AT3G61290, AT3G61300, AT3G61400, AT3G61480, AT3G61500, AT3G61678, AT3G61690,
AT3G61700, AT3G61723, AT3G61750, AT3G61755, AT3G61790, AT3G61898, AT3G61930, AT3G62000, AT3G62110, AT3G62120, AT3G62140, AT3G62270, AT3G62310, AT3G62336, AT3G62400, AT3G62499, AT3G62540, AT3G62550, AT3G62570, AT3G62590, AT3G62620, AT3G62640, AT3G62650, AT3G62820, AT3G62907,
AT3G62940, AT3G62950, AT3G62988, AT3G62990, AT3G63090, AT3G63210, AT3G63233, AT3G63460, AT4G00200, AT4G00305, AT4G00390, AT4G00420, AT4G00752, AT4G00755, AT4G00780, AT4G00810, AT4G00840, AT4G00872, AT4G00890, AT4G00905, AT4G00955, AT4G01260, AT4G01330, AT4G01335, AT4G01380,
AT4G01455, AT4G01650, AT4G01735, AT4G01740, AT4G01860, AT4G01865, AT4G01890, AT4G01920, AT4G01925, AT4G02005, AT4G02010, AT4G02030, AT4G02100, AT4G02110, AT4G02170, AT4G02325, AT4G02340, AT4G02420, AT4G02480, AT4G02540, AT4G02620, AT4G02630, AT4G02660, AT4G02690, AT4G02715,
AT4G02880, AT4G02900, AT4G02910, AT4G03040, AT4G03420, AT4G03490, AT4G03500, AT4G03505, AT4G03635, AT4G03740, AT4G04077, AT4G04200, AT4G04745, AT4G04750, AT4G04880, AT4G04953, AT4G04960, AT4G04990, AT4G05095, AT4G05150, AT4G05160, AT4G05265, AT4G05340, AT4G05490, AT4G05497,
AT4G05553, AT4G05630, AT4G05632, AT4G06688, AT4G06744, AT4G07515, AT4G07524, AT4G07786, AT4G07825, AT4G08039, AT4G08250, AT4G08263, AT4G08370, AT4G08530, AT4G08540, AT4G08570, AT4G08630, AT4G08640, AT4G08691, AT4G08867, AT4G08876, AT4G08910, AT4G09060, AT4G09070, AT4G09090,
AT4G09100, AT4G09120, AT4G09150, AT4G09170, AT4G09500, AT4G09520, AT4G09560, AT4G09620, AT4G09630, AT4G09690, AT4G09760, AT4G09810, AT4G09830, AT4G09930, AT4G10110, AT4G10112, AT4G10150, AT4G10160, AT4G10200, AT4G10210, AT4G10220, AT4G10290, AT4G10320, AT4G10330, AT4G10390,
AT4G10450, AT4G10470, AT4G10480, AT4G10490, AT4G10530, AT4G10630, AT4G10700, AT4G10860, AT4G10870, AT4G10895, AT4G10910, AT4G10970, AT4G11020, AT4G11030, AT4G11170, AT4G11190, AT4G11270, AT4G11290, AT4G11355, AT4G11550, AT4G11610, AT4G11630, AT4G11745, AT4G11845, AT4G11870,
AT4G11876, AT4G11930, AT4G11990, AT4G12090, AT4G12432, AT4G12490, AT4G12820, AT4G12825, AT4G12950, AT4G13040, AT4G13050, AT4G13110, AT4G13180, AT4G13190, AT4G13220, AT4G13230, AT4G13400, AT4G13450, AT4G13495, AT4G13550, AT4G13575, AT4G13620, AT4G13720, AT4G13730, AT4G13885,
AT4G13968, AT4G14000, AT4G14020, AT4G14050, AT4G14060, AT4G14368, AT4G14380, AT4G14490, AT4G14500, AT4G14620, AT4G14622, AT4G14650, AT4G14746, AT4G14819, AT4G14930, AT4G14980, AT4G14990, AT4G15053, AT4G15060, AT4G15061, AT4G15160, AT4G15390, AT4G15460, AT4G15610, AT4G15700

Family: HB
Product: homeobox 51
GEO sample: GSM1925337
